Organism: Pseudomonas aeruginosa PAO1
Source: Gene Ontology annotations
Aspect: molecular function
Evidence codes: IBA biological aspect of ancestor; IEA electronic annotation

Genes annotated directly (1):
- PA2564: enables, IEA; IBA

GO term: trans-aconitate 2-methyltransferase activity
Catalysis of the reaction: S-adenosyl-L-methionine + trans-aconitate = (E)-3-(methoxycarbonyl)pent-2-enedioate + S-adenosyl-L-homocysteine.
Identifier: GO:0030798
Parent terms: is a S-adenosylmethionine-dependent methyltransferase activity
